CNBP (Homo sapiens): relations recorded in MSigDB transcription factor motif sets

CNBP has its expression controlled by ATF4; FOXF2; FOXI1; FOXJ1; FOXQ1; GCM1; MAFG; MAX; MEF2A; MTF1; MYC; NFE2L1; NFE2L2; PITX2; TFDP1.